Distal arthrogryposis (HP:0005684)
Homo sapiens, Enrichr library Human Phenotype Ontology

Set type: genes associated with a phenotype
Resource: http://www.human-phenotype-ontology.org/

Genes (9):
MYH3 TNNI2 MYH8 TNNT3 CHST14 FIG4 MYBPC1 PIEZO2 TPM2
